Organism: Homo sapiens
Source: Enrichr library lncHUB lncRNA Co-Expression
Set type: genes whose expression correlates most with the named gene across public RNA-seq samples
Resource: https://amp.pharm.mssm.edu/lnchub/

Genes (100):
MBD3L5, DHRS7, OR52I2, BBS4, CDY2A, SORD, ENDOD1, GLB1L3, SPDEF, TRPM8, TAMALIN, RPL36, CALML6, C1QTNF9B, LRCOL1, BAIAP2, TNFRSF4, NCAPD3, NECTIN4, CPNE4, OVOL3, NTHL1, TUT7, ABHD2, MBD3L4,
SMS, H2AJ, PAOX, H2BC18, ANKRD37, PRAC2, RPS6KC1, YIPF1, LHX3, ALG1L1P, TRPM5, SYTL1, RABEP2, NKX3-1, SRARP, NANS, PLPP6, QTGAL, UQCC3, ZNF117, THYN1, GRHL1, BHLHA15, ACAD8, CYP2U1,
SLC2A12, MIOS, SLC45A3, CHRNA2, CAMKK2, RO60, PTGIR, TEX53, GHRH, MBD3L2, LENG9, UNC13C, KLK3, TAS1R3, RDH11, NSMCE1, TP53AIP1, FAAH, TRPM4, TRPV6, C1QTNF9, MESP1, PDLIM5, IZUMO4, CREB3L4,
MBD3L2B, TRIM36, HOXB13, RHBDL1, STEAP2, NUDT8, TMPRSS2, DCAF6, MIPEP, TBPL1, MBD3L3, OR52I1, SMIM1, RCAN3, OR14A16, FAM3B, NLRP8, NAAA, ALOX15B, STEAP1, CHRM1, KLK4, ALDH1A3, SIM2, ABCC4

Gene list: LINC02653
